chloride:bicarbonate antiporter activity
Homo sapiens, Gene Ontology annotations

Enables the transfer of a solute or solutes from one side of a membrane to the other according to the reaction: chloride(in) + HCO3-(out) = chloride(out) + HCO3-(in).

Identifier: GO:0140900
Synonyms: bicarbonate:chloride antiporter activity; chloride:hydrogencarbonate antiporter activity
Parent terms: is a solute:inorganic anion antiporter activity; is a chloride transmembrane transporter activity; is a bicarbonate:monoatomic anion antiporter activity
Child terms with annotated genes: sodium,bicarbonate:chloride antiporter activity (3)
Aspect: molecular function
Evidence codes: IBA biological aspect of ancestor; IDA direct assay; IEA electronic annotation; IMP mutant phenotype; ISS sequence or structural similarity

Genes annotated directly (10):
- SLC26A11 (solute carrier family 26 member 11): enables, ISS; IEA
- SLC26A3 (solute carrier family 26 member 3): enables, IDA PMID:16606687; IDA PMID:19321737; IDA PMID:22159084; IDA PMID:22627094; 2 more
- SLC26A4 (solute carrier family 26 member 4): enables, IMP PMID:24051746; IDA PMID:35601831; IBA; IEA
- SLC26A5 (solute carrier family 26 member 5): enables, ISS; IBA; IEA
- SLC26A6 (solute carrier family 26 member 6): enables, IDA PMID:12444019; IDA PMID:15990874; IDA PMID:20501439; IBA
- SLC26A7 (solute carrier family 26 member 7): enables, IDA PMID:12736153; IDA PMID:32119864; IBA; IEA
- SLC4A1 (solute carrier family 4 member 1 (Diego blood group)): enables, IDA PMID:28387307; IBA; IEA
- SLC4A2 (solute carrier family 4 member 2): enables, IDA PMID:15184086; IMP PMID:34668226; IBA; IEA
- SLC4A3 (solute carrier family 4 member 3): enables, IDA PMID:7923606; IBA; IEA
- SLC4A9 (solute carrier family 4 member 9): enables, ISS; IEA

Genes annotated directly: enables, IBA (4):
SLC26A1, SLC26A2, SLC26A8, SLC26A9

Further genes annotated to more specific terms (2):
SLC4A8 SLC4A10
